GO term: tRNA cytidine N4-acetyltransferase activity
Species: Arabidopsis thaliana
Database: Gene Ontology annotations
Description: Catalysis of the reaction: a cytidine in tRNA + acetyl-CoA + ATP + H2O = ADP + an N4-acetylcytidine in tRNA + CoA + H+ + phosphate.
Identifier: GO:0051392
Synonyms: tRNA N4-acetyltransferase activity
Parent terms: is a N-acetyltransferase activity; is a catalytic activity, acting on a tRNA
Aspect: molecular function
Evidence codes: IBA biological aspect of ancestor; IEA electronic annotation

Genes annotated directly (2):
- AT1G10490 (GNAT acetyltransferase (DUF699)): enables, IBA; IEA
- AT3G57940 (GNAT acetyltransferase (DUF699)): enables, IBA; IEA
